IL7R
Homo sapiens, Harmonizome dataset Hub Proteins Protein-Protein Interactions

interleukin 7 receptor. The protein encoded by this gene is a receptor for interleukine 7 (IL7). The function of this receptor requires the interleukin 2 receptor, gamma chain (IL2RG), which is a common gamma chain shared by the receptors of various cytokines, including interleukine 2, 4, 7, 9, and 15. This protein has been shown to play a critical role in the V(D)J recombination during lymphocyte development. This protein is also found to control the accessibility of the TCR gamma locus by STAT5 and histone acetylation. Knockout studies in mice suggested that blocking apoptosis is an essential function of this protein during differentiation and activation of T lymphocytes. The functional defects in this protein may be associated with the pathogenesis of the severe combined immunodeficiency (SCID). Alternatively spliced transcript variants have been found for this gene. [provided by RefSeq, May 2014] (NCBI Entrez Gene Database, 3575)

Link: http://www.ncbi.nlm.nih.gov/gene/3575
Set type: hub protein
Association: protein-hub protein associations from aggregated protein-protein interaction data
Measurement: association by data aggregation

Genes (126):
ACTB, ACTG1, ALB, APOA1, APRT, ARHGDIA, ARPC5, ATP5F1B, CALM1, CALR, CAPNS1, CAPZA1, CAPZB, CBL, CBLB, CBLC, CCS, CCT5, CFL1, CFL2, CLIC1, COTL1, CRLF2, DBNL, ECH1,
ENO1, ENO2, ERP29, EZR, F13A1, FGG, FYN, GAPDH, GRB2, GSN, GSTP1, HSPA1A, HSPA1L, HSPA5, HSPA6, HSPA8, HSPB1, HSPD1, IL2RG, IL7, ITGA2B, JAK1, JAK2, JAK3, LCP1,
LDHB, LGALS1, LGALSL, LYN, MAPK1, MAPK3, MAPRE1, MSN, MTPN, MYL1, MYL3, MYL6, NAPA, NSFL1C, P4HB, PARK7, PDIA3, PDIA6, PDLIM1, PEBP1, PFN1, PIK3R1, PLEK, PPBP, PRDX2,
PRDX3, PRDX6, PSMA5, PSME1, PSME2, PTK2B, PTPN6, RPSA, S100A4, SH3BGRL, SOCS1, SOCS2, SOCS3, SOCS4, SOCS5, SOCS6, SOCS7, SOD1, SOD2, SRI, STAT1, STAT3, STAT5A, STAT5B, TAGLN2,
TF, TPM3, TPM4, TSLP, TTR, TUBA1A, TUBA1B, TUBA1C, TUBA3C, TUBA4A, TUBA8, TUBB, TUBB1, TUBB2A, TUBB3, TUBB4A, TUBB4B, TUBB6, TUBBP1, TXN, TYK2, VCL, VCP, YWHAB, YWHAZ,
ZYX
